Monocyte, Skin, Cutaneous T cell lymphoma
Homo sapiens, CellMarker 2.0

Cell Ontology: CL:0000576
Papers: Oncostatin M can sensitize sensory neurons in inflammatory pruritus. Science translational medicine 2021 (PMID 34757808)
Tissue: Skin
Condition: Cutaneous T cell lymphoma

Marker genes (1):
- CD14 (CD14 molecule): experiment (PMID 34757808)
